Pathway: esmolol pharmacodynamics pathway
Species: Homo sapiens
Database: Rat Genome Database Pathway Ontology annotations
Description: The pathway of esmolol-target interaction and of the biochemical or physiological responses to drug. The drug is a selective antagonist of beta adrenergic type 1 receptor. Genetic variations can cause differences in the response of the organism to the drug.
Identifier: PW:0002048
Parent terms: is a esmolol drug pathway
Evidence codes: EXP inferred from experiment

Genes annotated directly: EXP from SMPDB (60):
ABCC8, ABCC9, ADRB1, AGTR1, ALG10B, ATP1A1, ATP1A2, ATP1A3, ATP1A4, ATP1B1, ATP1B2, ATP1B3, ATP1B4, ATP2A2, CACNA1C, CACNA1G, CACNA1H, CACNA2D2, CACNB1, CALM1, CHRM2, DLG1, FXYD2, HCN4, ITPR1,
KCNA5, KCND3, KCNE1, KCNE2, KCNH2, KCNIP2, KCNJ11, KCNJ2, KCNJ3, KCNJ4, KCNJ5, KCNJ8, KCNK1, KCNQ1, MYLK, PLCB1, PLN, PRKACA, PRKAR1A, RYR2, SCN5A, SLC8A1, SNTA1, SNTB1, SNTB2,
TNNC1, TNNC2, TNNI1, TNNI2, TNNI3, TNNT1, TNNT2, TNNT3, TPM1, TPM2
